Organism: Homo sapiens
Source: GenCC gene-disease validity submissions

Genes (1):
- OPLAH: strong (autosomal recessive, Labcorp Genetics (formerly Invitae)) PMID:6790862 PMID:8127060; supportive (autosomal recessive, Orphanet) PMID:21651516 PMID:27477828; moderate (autosomal recessive, PanelApp Australia) PMID:27477828 PMID:27604308

Disease: 5-oxoprolinase deficiency
Identifier: MONDO:0009825
